PMC6995218-12864 2020 6525 MOESM4 ESM.xlsx-Lipid Synthesis 107 AR-DEGs-Symbol AR
Homo sapiens, Enrichr library Rummagene transcription factors

Study: PMC6995218
Set type: gene sets mined from supplementary tables of open-access papers
Resource: https://rummagene.com/

Genes (102):
- ABCG5 (ATP binding cassette subfamily G member 5)
- ACADL (acyl-CoA dehydrogenase long chain)
- ACAT1 (acetyl-CoA acetyltransferase 1)
- ACAT2 (acetyl-CoA acetyltransferase 2)
- ACLY (ATP citrate lyase)
- ACOX2 (acyl-CoA oxidase 2)
- ACSL1 (acyl-CoA synthetase long chain family member 1)
- ACSM3 (acyl-CoA synthetase medium chain family member 3)
- ADH5 (alcohol dehydrogenase 5 (class III), chi polypeptide)
- AGT (angiotensinogen)
- AKR1D1 (aldo-keto reductase family 1 member D1)
- ALB (albumin)
- APOA5 (apolipoprotein A5)
- ARF1 (ARF GTPase 1)
- BAK1 (BCL2 antagonist/killer 1)
- BCL2L1 (BCL2 like 1)
- BNIP3 (BCL2 interacting protein 3)
- CADM1 (cell adhesion molecule 1)
- CAMP (cathelicidin antimicrobial peptide)
- CD82 (CD82 molecule)
- CEPT1 (choline/ethanolamine phosphotransferase 1)
- CREB3L3 (cAMP responsive element binding protein 3 like 3)
- CRHR2 (corticotropin releasing hormone receptor 2)
- CRY1 (cryptochrome circadian regulator 1)
- CTNNB1 (catenin beta 1)
- CYP51A1 (cytochrome P450 family 51 subfamily A member 1)
- DECR1 (2,4-dienoyl-CoA reductase 1)
- DECR2 (2,4-dienoyl-CoA reductase 2)
- DHCR24 (24-dehydrocholesterol reductase)
- DHCR7 (7-dehydrocholesterol reductase)
- DLAT (dihydrolipoamide S-acetyltransferase)
- DPM1 (dolichyl-phosphate mannosyltransferase subunit 1, catalytic)
- DPP4 (dipeptidyl peptidase 4)
- EGF (epidermal growth factor)
- EGFR (epidermal growth factor receptor)
- ELAVL1 (ELAV like RNA binding protein 1)
- ELOVL2 (ELOVL fatty acid elongase 2)
- ELOVL5 (ELOVL fatty acid elongase 5)
- ELOVL6 (ELOVL fatty acid elongase 6)
- ELOVL7 (ELOVL fatty acid elongase 7)
- EREG (epiregulin)
- F2 (coagulation factor II, thrombin)
- FAAH (fatty acid amide hydrolase)
- FADS2 (fatty acid desaturase 2)
- FDX1 (ferredoxin 1)
- FITM2 (fat storage inducing transmembrane protein 2)
- GNAI3 (G protein subunit alpha i3)
- GPAT3 (glycerol-3-phosphate acyltransferase 3)
- GPAT4 (glycerol-3-phosphate acyltransferase 4)
- HACD1 (3-hydroxyacyl-CoA dehydratase 1)
- HMGCR (3-hydroxy-3-methylglutaryl-CoA reductase)
- HMOX2 (heme oxygenase 2)
- HSD17B7 (hydroxysteroid 17-beta dehydrogenase 7)
- IDH1 (isocitrate dehydrogenase (NADP(+)) 1)
- IGFBP2 (insulin like growth factor binding protein 2)
- IGFBP7 (insulin like growth factor binding protein 7)
- IL15 (interleukin 15)
- IMPA1 (inositol monophosphatase 1)
- INSIG1 (insulin induced gene 1)
- LPGAT1 (lysophosphatidylglycerol acyltransferase 1)
- LPL (lipoprotein lipase)
- LSS (lanosterol synthase)
- LYN (LYN proto-oncogene, Src family tyrosine kinase)
- ME1 (malic enzyme 1)
- MGST3 (microsomal glutathione S-transferase 3)
- MIF (macrophage migration inhibitory factor)
- MOGAT1 (monoacylglycerol O-acyltransferase 1)
- MTTP (microsomal triglyceride transfer protein)
- NR0B1 (nuclear receptor subfamily 0 group B member 1)
- NR3C1 (nuclear receptor subfamily 3 group C member 1)
- NUS1 (NUS1 dehydrodolichyl diphosphate synthase subunit)
- ODC1 (ornithine decarboxylase 1)
- PCYT1A (phosphate cytidylyltransferase 1A, choline)
- PCYT2 (phosphate cytidylyltransferase 2, ethanolamine)
- PDHA1 (pyruvate dehydrogenase E1 subunit alpha 1)
- PDSS1 (decaprenyl diphosphate synthase subunit 1)
- PGD (phosphogluconate dehydrogenase)
- PIGB (phosphatidylinositol glycan anchor biosynthesis class B)
- PLG (plasminogen)
- PLIN2 (perilipin 2)
- PRKAA1 (protein kinase AMP-activated catalytic subunit alpha 1)
- PTDSS1 (phosphatidylserine synthase 1)
- PTGES3 (prostaglandin E synthase 3)
- RAC1 (Rac family small GTPase 1)
- RALA (RAS like proto-oncogene A)
- RARRES2 (retinoic acid receptor responder 2)
- RHOA (ras homolog family member A)
- SCARB1 (scavenger receptor class B member 1)
- SCD (stearoyl-CoA desaturase)
- SERPINA1 (serpin family A member 1)
- SERPINC1 (serpin family C member 1)
- SGPL1 (sphingosine-1-phosphate lyase 1)
- SH3KBP1 (SH3 domain containing kinase binding protein 1)
- SIGIRR (single Ig and TIR domain containing)
- SOAT1 (sterol O-acyltransferase 1)
- SSPN (sarcospan)
- STARD4 (StAR related lipid transfer domain containing 4)
- TNFSF10 (TNF superfamily member 10)
- TRPV2 (transient receptor potential cation channel subfamily V member 2)
- VTN (vitronectin)
- VWF (von Willebrand factor)
- WWOX (WW domain containing oxidoreductase)
